# ionic stress resistance: decreased (lithium(1+))

Organism: Saccharomyces cerevisiae S288C
Source: Saccharomyces Genome Database phenotype annotations

Genes whose perturbation gives this phenotype (8):
- SAT4 (serine/threonine protein kinase SAT4): null, classical genetics, lithium chloride (125mM), slow growth relative to wt PMID:36820393
- PTC1 (type 2C protein phosphatase PTC1): null, classical genetics, lithium chloride (50-150mM) PMID:16956380; null, classical genetics PMID:25088474
- TRK2 (Trk2p): null, classical genetics, lithium chloride (125mM), modest growth defect relative to wt PMID:36820393
- SIR2 (NAD-dependent histone deacetylase SIR2): null, classical genetics PMID:26329457
- CNB1 (calcineurin regulatory subunit B): null, classical genetics, lithium chloride (35-50mM) PMID:16956380
- HAL5 (protein kinase HAL5): null, classical genetics, lithium chloride (125mM), slow growth relative to wt PMID:36820393
- TRK1 (Trk1p): null, classical genetics, lithium chloride (125mM), slow growth relative to wt PMID:36820393
- SIS2 (phosphopantothenoylcysteine decarboxylase complex subunit SIS2): null, classical genetics, lithium chloride (50-150mM) PMID:16956380

Parent terms: is a ionic stress resistance: decreased
